Relations of Homo sapiens HTR6 in curated interaction databases, through Pathway Commons

HTR6 interacts with ABCA2 (IntAct/BioGRID) [PMID 28298427]; ACTB (IntAct/BioGRID) [PMID 28298427]; AIP (IntAct/BioGRID) [PMID 28298427]; AKR1A1 (IntAct/BioGRID) [PMID 28298427]; AP2M1 (IntAct/BioGRID) [PMID 28298427]; AP4S1 (IntAct/BioGRID) [PMID 28298427]; ATM (BioGRID) [PMID 23027611]; ATR (BioGRID) [PMID 23027611]; ATXN10 (IntAct/BioGRID) [PMID 23027611, 28298427]; CAND2 (BioGRID) [PMID 23027611]; CDK5 (BioGRID) [PMID 23027611]; CHN1 (IntAct/BioGRID) [PMID 28298427]; CLTC (BioGRID) [PMID 23027611]; CMSS1 (IntAct/BioGRID) [PMID 28298427]; COG3 (BioGRID) [PMID 23027611]; COPG2 (BioGRID) [PMID 23027611]; COPS5 (BioGRID) [PMID 20093369]; DDRGK1 (IntAct/BioGRID) [PMID 28298427]; DHRS1 (IntAct/BioGRID) [PMID 28298427]; DNM2 (BioGRID) [PMID 23027611]; EIF4A3 (IntAct/BioGRID) [PMID 28298427]; EXOC2 (BioGRID) [PMID 23027611]; FYN (IntAct/HPRD) [PMID 17189269]; GNAQ (HPRD) [PMID 12650852]; GNAS (HPRD) [PMID 11916537].
HTR6 interacts with HDGFL2 (IntAct/BioGRID) [PMID 28298427]; IDS (IntAct/BioGRID) [PMID 28298427]; IPO8 (BioGRID) [PMID 23027611]; IQCJ-SCHIP1 (BioGRID) [PMID 28298427]; MAP1B (IntAct/BioGRID) [PMID 24614691]; MTOR (BioGRID) [PMID 23027611]; NCAPG (BioGRID) [PMID 23027611]; NCDN (BioGRID) [PMID 23027611]; NF1 (BioGRID) [PMID 23027611, 27791021]; NOVA1 (IntAct/BioGRID) [PMID 30853821]; NRXN3 (IntAct/BioGRID) [PMID 28298427]; NSF (BioGRID) [PMID 23027611]; PARP8 (IntAct/BioGRID) [PMID 28298427]; PRKN (BioGRID) [PMID 35256949]; RANBP6 (BioGRID) [PMID 23027611]; RPTOR (BioGRID) [PMID 23027611]; RUNDC3A (IntAct/BioGRID) [PMID 28298427]; SCHIP1 (BioGRID) [PMID 28298427]; SLC6A1 (IntAct/BioGRID) [PMID 28298427]; SMG1 (BioGRID) [PMID 23027611]; SRRT (IntAct/BioGRID) [PMID 28298427]; SYT5 (IntAct/BioGRID) [PMID 28298427]; TBCD (BioGRID) [PMID 23027611]; TELO2 (BioGRID) [PMID 23027611]; THY1 (IntAct/BioGRID) [PMID 28298427].
HTR6 interacts with TMEM98 (IntAct/BioGRID) [PMID 28298427]; TNPO1 (BioGRID) [PMID 23027611]; TTI1 (BioGRID) [PMID 23027611]; TTYH1 (IntAct/BioGRID) [PMID 28298427]; UQCRFS1 (IntAct/BioGRID) [PMID 28298427]; XPO4 (BioGRID) [PMID 23027611]; XPOT (BioGRID) [PMID 23027611].